Set: PMC7402324 F1
Species: Homo sapiens
Database: Enrichr library PFOCR Pathways 2023
Study: PMC7402324
Set type: genes read from a pathway figure of a published paper
Resource: https://pfocr.wikipathways.org/

Genes (9):
ZNRF3, RNF43, LRP6, GSK3B, WIF1, APC, BCL9, MAK, LRP5
